Compound: BENZETHONIUM
Species: Homo sapiens
Database: Probes & Drugs

Targets (73):
- DRD1 (dopamine receptor D1): biochemical pActivity 5.57; cellular pActivity 4.8
- HTT (huntingtin): biochemical pActivity 4.55
- APAF1 (apoptotic peptidase activating factor 1): biochemical pActivity 4.63
- GROS: biochemical pActivity 4.6
- NPY1R (neuropeptide Y receptor Y1): biochemical pActivity 4.82
- CHRM2 (cholinergic receptor muscarinic 2): biochemical pActivity 5.96; cellular pActivity 6.24
- RAD52 (RAD52 DNA repair protein): biochemical pActivity 4.5
- CYP3A4 (cytochrome P450 family 3 subfamily A member 4): biochemical pActivity 4.6
- SLC18A2 (solute carrier family 18 member A2): biochemical pActivity 6.75
- PDE4A (phosphodiesterase 4A): biochemical pActivity 4.84
- HSPE1 (heat shock protein family E (Hsp10) member 1): biochemical pActivity 4.64
- HIF1A (hypoxia inducible factor 1 subunit alpha): biochemical pActivity 4.55
- FFP: biochemical pActivity 4.62
- KISS1R (KISS1 receptor): biochemical pActivity 5.44
- LMNA (lamin A/C): biochemical pActivity 5.58
- HTR2B (5-hydroxytryptamine receptor 2B): cellular pActivity 4.96
- AGTR1 (angiotensin II receptor type 1): biochemical pActivity 4.6
- ADRB2 (adrenoceptor beta 2): biochemical pActivity 4.57
- CHRM5 (cholinergic receptor muscarinic 5): cellular pActivity 6.94
- DRD3 (dopamine receptor D3): biochemical pActivity 5.69
- GHSR (growth hormone secretagogue receptor): biochemical pActivity 5.19
- MAPT (microtubule associated protein tau): biochemical pActivity 4.6
- HTR2A (5-hydroxytryptamine receptor 2A): biochemical pActivity 6.48; cellular pActivity 6.89
- ACHE (acetylcholinesterase (Yt blood group)): biochemical pActivity 5.63; cellular pActivity 5.65
- AR (androgen receptor): biochemical pActivity 4.92
- HTR1A (5-hydroxytryptamine receptor 1A): cellular pActivity 4.8
- USP2 (ubiquitin specific peptidase 2): biochemical pActivity 4.55
- CNR1 (cannabinoid receptor 1): cellular pActivity 4.75
- TP53 (tumor protein p53): biochemical pActivity 4.9
- CHRM1 (cholinergic receptor muscarinic 1): biochemical pActivity 5.05; cellular pActivity 6.38
- ADRA2B (adrenoceptor alpha 2B): biochemical pActivity 5.02; cellular pActivity 6.36
- ADRA2A (adrenoceptor alpha 2A): biochemical pActivity 4.97; cellular pActivity 5.51
- ADRA1A (adrenoceptor alpha 1A): cellular pActivity 5.28
- ERBB2 (erb-b2 receptor tyrosine kinase 2): cellular pActivity 5.68
- TACR2 (tachykinin receptor 2): cellular pActivity 5.96
- KCNH2 (potassium voltage-gated channel subfamily H member 2): biochemical pActivity 6.31; cellular pActivity 7.0
- AVPR1A (arginine vasopressin receptor 1A): biochemical pActivity 4.82
- LEF: biochemical pActivity 5.2
- NR1I2 (nuclear receptor subfamily 1 group I member 2): biochemical pActivity 5.15
- KMT2A (lysine methyltransferase 2A): biochemical pActivity 5.5
- ADRB1 (adrenoceptor beta 1): biochemical pActivity 5.11
- CHRM3 (cholinergic receptor muscarinic 3): biochemical pActivity 5.37; cellular pActivity 6.76
- ADORA3 (adenosine A3 receptor): biochemical pActivity 5.34
- FYN (FYN proto-oncogene, Src family tyrosine kinase): cellular pActivity 6.12
- OPRM1 (opioid receptor mu 1): biochemical pActivity 5.22
- SLC6A3 (solute carrier family 6 member 3): biochemical pActivity 5.82; cellular pActivity 5.92
- HSPD1 (heat shock protein family D (Hsp60) member 1): biochemical pActivity 4.64
- AVPR2 (arginine vasopressin receptor 2): biochemical pActivity 4.85
- DRD2 (dopamine receptor D2): biochemical pActivity 5.42
- HRH1 (histamine receptor H1): biochemical pActivity 5.05
- HTR2C (5-hydroxytryptamine receptor 2C): biochemical pActivity 5.01; cellular pActivity 6.13
- MEN1 (menin 1): biochemical pActivity 5.5
- PGR (progesterone receptor): biochemical pActivity 5.16
- ABCB11 (ATP binding cassette subfamily B member 11): biochemical pActivity 4.54
- SLC6A4 (solute carrier family 6 member 4): biochemical pActivity 5.58; cellular pActivity 5.75
- ESR1 (estrogen receptor 1): biochemical pActivity 5.03
- ADRA2C (adrenoceptor alpha 2C): biochemical pActivity 5.7; cellular pActivity 6.12
- RORC (RAR related orphan receptor C): biochemical pActivity 4.62
- CYP2D6 (cytochrome P450 family 2 subfamily D member 6 (gene/pseudogene)): biochemical pActivity 5.1
- OPRK1 (opioid receptor kappa 1): biochemical pActivity 5.85
- FTL (ferritin light chain): biochemical pActivity 4.5
- PDE4D (phosphodiesterase 4D): biochemical pActivity 4.54
- NR3C1 (nuclear receptor subfamily 3 group C member 1): biochemical pActivity 4.85
- MC3R (melanocortin 3 receptor): biochemical pActivity 5.12
- ALDH1A1 (aldehyde dehydrogenase 1 family member A1): biochemical pActivity 4.55
- CHRM4 (cholinergic receptor muscarinic 4): cellular pActivity 7.02
- GROL: biochemical pActivity 4.6
- SLC6A2 (solute carrier family 6 member 2): biochemical pActivity 5.78; cellular pActivity 6.04
- HRH3 (histamine receptor H3): biochemical pActivity 4.57
- TSHR (thyroid stimulating hormone receptor): biochemical pActivity 4.6
- BDKRB2 (bradykinin receptor B2): biochemical pActivity 4.52
- PTGS1 (prostaglandin-endoperoxide synthase 1): biochemical pActivity 4.63
- MLNR (motilin receptor): biochemical pActivity 5.57
